Phenotype: abnormal retina blood vessel pattern
Species: Mus musculus
Database: Mouse Genome Informatics, Mammalian Phenotype annotations of single-gene genotypes
Description: anomaly in the systematic arrangement of the blood vessels supplying the retina
Identifier: MP:0010098
Synonyms: abnormal retinal blood vessel pattern
Parent terms: is a abnormal retina vasculature morphology

Genes whose perturbation gives this phenotype (11):
- Pdgfrb (platelet derived growth factor receptor, beta polypeptide): Pdgfrb<redeye>/Pdgfrb<redeye> PMID:23633653
- Lama1 (laminin, alpha 1): Lama1<nmf223>/Lama1<nmf223> PMID:20048158
- Pomgnt1 (protein O-linked mannose beta 1,2-N-acetylglucosaminyltransferase): Pomgnt1<tm1Lex>/Pomgnt1<tm1Lex>
- Vldlr (very low density lipoprotein receptor): Vldlr<rnv4>/Vldlr<rnv4>
- Pax2 (paired box 2): Pax2<M1Bpb>/Pax2<+> PMID:20221250
- Col4a1 (collagen, type IV, alpha 1): Col4a1<deltaex40>/Col4a1<+> PMID:16598045; Col4a1<tm1.1Ics>/Col4a1<tm1.1Ics> PMID:26260163; Col4a1<tm1.1Ics>/Col4a1<+> PMID:26260163
- Nrp1 (neuropilin 1): Nrp1<tm1.1Cruh>/Nrp1<tm1.1Cruh> PMID:21852397
- Cbs (cystathionine beta-synthase): Cbs<tm1Unc>/Cbs<+> PMID:25016930
- Gdf2 (growth differentiation factor 2): Gdf2<tm1Lex>/Gdf2<tm1Lex> PMID:23812757
- Bmp4 (bone morphogenetic protein 4): Bmp4<tm1Blh>/Bmp4<+> PMID:11722794
- Cd163 (CD163 antigen): Cd163<tm1(KOMP)Vlcg>/Cd163<tm1(KOMP)Vlcg> PMID:26242746
